EPHB4 (EPH receptor B4)
Homo sapiens, KEA3, GTEx.coexp library

Content: genes co-expressed with the kinase across GTEx samples

Co-expressed genes (300):
DNMBP, POU5F1B, RPS3A, FRMD8, MAF, RPS10, MOV10, SNHG29, PCGF3, RPL5, GSDMD, SLC10A3, SF3B1, PHB2, RPL39, ASAP3, KIF26A, HYAL2, ZNF837, RNPEP, APH1A, TNFRSF14, RNF135, TRIOBP, RPS14,
SREK1, LTBR, TRAF7, EGFR, AKAP17A, RPS13, EFNA4, FBH1, RPL14, TRIM4, APRT, ZNF384, EEF1G, CNOT12, TBC1D10A, NOSTRIN, MIER2, RARS2, CRYZL2P, RPL13A, SEMA3F, TEN1, LINC01537, CARD10, ARHGEF19,
RPL12, WDR81, CD46, RPL27, ECE1, RPL17, ADAM15, ANKHD1, RASIP1, EIF4A1, ACVRL1, RPL19, DHCR24, KHNYN, TSPAN14, ZNF662, EXOC3L1, HMG20B, POLR2H, RPLP1, H6PD, RPL27A, STAT6, SLC35F6, SLC50A1,
RPS27, MAP3K6, HYAL1, VAT1, FBL, MED12, ARHGEF5, PTPRF, IRF3, RPL35A, CYYR1, RPS4X, YTHDF2, CTDSP2, IKBKB, AKAP8, VANGL1, TGFBR3, HSPA12B, NOTCH1, RPL36A, IL20RA, TBC1D2B, SGSH, HDAC7,
C2CD2, RPL7, CREG1, ZNF792, RPLP2, SHLD2, KDELR1, TMEM115, MDM4, RPS20, ERCC5, SH3PXD2B, DDX3X, FTSJ3, QTRT2, LPIN3, RPL18A, MGAT1, MVP, ABHD14B, LINC02615, RPL10, SP1, MAFB, TANC1,
GIMAP6, ZFP36L2, RPS24, GIPC2, RPS3, RPS9, RCC2, FBXL8, GTF3C2, RPL13, WASF2, GRHL2, ZNF75D, TP53, PIM3, NME2, KLF11, PRKD2, F11R, CELSR1, RPL8, DLL1, ATF6B, TMEM138, RPS7,
RPLP0, RREB1, AFDN, SCAMP2, LAMP1, KLF4, RPL10A, RPS5, MTA2, TSPAN4, RPL29, RPL32, AP5Z1, SLC12A9-AS1, TNFAIP1, CASP2, PRLR, GUSB, RPS27A, ACCS, HNRNPA0, TAF1C, SS18, RYK, SLC39A1,
LMNA, SH3BP2, SCAP, RPS21, ZMIZ1, RPL6, COASY, SSR2, EIF3D, ADCY4, RPS15, EPRS1, RABEP2, TNFRSF1A, MYL12B, LDB1, APEX1, ACIN1, HNRNPD, RPL23, PTBP1, SOX18, FCGRT, TBX3, NOP53,
RPS19, EFNB1, EEF1D, GTPBP3, SRSF6, APOL3, RPS28, ZNF700, UNK, HOXD4, TMEM198B, RNH1, INTS14, DOCK6, FGD5, RIPK1, NECAP2, ZSCAN25, P3H2, GATA2, EML3, HOXD3, RIN2, DDX39B, GIMAP8,
DHX15, FAM43A, NSMCE4A, RBM3, RER1, ALDH3A2, CTTN, RPS2, RPL28, NR5A1, RPL26, BTF3, PHETA1, LAPTM4A, MAP3K1, RPS6, RPS18, PGBD2, HNRNPH1, AMMECR1L, PRP4K, RPS16, DDX23, VAMP8, RPL7A,
CTDSP1, HGSNAT, ROBO4, TMEM41A, CORO1B, RPS12, NONO, TPRA1, SFT2D2, MMRN2, RPS11, PML, RPL41, SNX17, METTL17, RPS29, NAGLU, SRSF4, TM9SF1, PAK4, RPL30, RPS15A, ALDH16A1, TMEM255B, RPL36,
RPS8, CLK2, KLF3, QRICH1, SMARCD2, PTK7, RPL18, SHE, FBXW2, TMEM109, PIEZO1, BCAP31, IDH1, RPL35, SLC8B1, PKN3, RACK1, LAMA3, NHSL3, RPL11, NECTIN2, TOP1MT, CTNND1, MVB12A, TMEM179B
